Organism: Homo sapiens
Source: ChEA3 tissue library, lung
Content: genes co-expressed with the factor in samples of this tissue

Co-expressed genes (300):
ZNF469, IRS1, SYDE1, FZD2, MEIS3, TEAD1, KIRREL1, ANKRD52, MFGE8, RUSC2, FGFR1, SCARA3, AP2A1, WNT5A, ALPK2, P3H3, TRAM2, RP11-1166P10.1, GPX8, IKBIP, FGD1, EDA2R, MARVELD1, LOXL2, FMN2,
COL6A3, MAP4, MXRA8, CLIP2, EFEMP2, COL1A1, KIF7, GPC1, COL12A1, LASP1, GPR176, RGMB, CHRM2, SCARF2, STK32B, EHD2, ITGB5, CAVIN1, FOXL1, PRRX2, TTYH3, ABCC1, CHST3, MAGED4B, COL5A1,
NUMBL, NID2, FGF2, TSLIG3A, CERCAM, GALNT2, TPM1, EPHB2, MARCHF4, NLGN2, PLOD1, CDR2L, TLN2, SERPINH1, FKBP10, FBN2, PRAG1, ZNF618, NRG1, CNTNAP1, HOXB6, CALU, CRIM1, DKK3, EML1,
AC008522.1, EMILIN1, PARVA, GREM1, IGFBP4, LOXL1, WNT5B, LAMB1, LINC02693, NEO1, ITGB1, COL6A2, BDKRB1, SMG6, GPR20, CSDC2, ADGRA2, PCDHGA7, ANO4, CD248, ADAMTS2, FSTL1, COL1A2, DPYSL4, EXT1,
SCN9A, MYO10, COL4A2, ACLY, MEGF8, FAT1, KIF3C, ARSI, SCAF1, LTBP1, ADAM9, LLGL1, LOX, CLIP3, FKBP9, GPSM1, DCTN1, ACTN1, SLC39A13, POFUT1, KIFBP, NECTIN3, ADAMTS7, AEN, TMEM158,
CHPF2, RP11-501C14.7, DRP2, RP11-178C3.8, RAB11FIP5, CKAP4, TCAF1, MMP14, CLMP, RRBP1, RIC8A, FAM20C, MRC2, SLC35B4, RP11-100G15.7, CARM1, COL6A1, FBN1, GLI1, ATP8B2, DBN1, B3GNT9, LARP6, FRMD6, EVC,
RAB34, TRNP1, FST, FLNC, CALD1, FBLIM1, MTCL1, VEGFC, PLPPR2, BCAR1, SALL1, AK5, SH3BP4, PXDN, PAPPA, TFE3, ALDH1L2, LPAR1, PCDHGC5, TPM4, UBFD1, ARHGEF40, RAB23, TP53I3, SMO,
EXT2, ABL1, IGF2BP1, LRRC59, ICMT, GJD3, PCDHGB4, CHAC1, KLC2, KIAA1549L, VASN, FAP, ANO10, FOXF2, RTL8C, ARHGAP23, SACK1G, SMTN, CHST14, OSR1, FNDC4, BMERB1, PCDHGB5, ZBTB47, PKD2,
UBE2Z, TEX261, ITGA5, CORO2B, LRP3, FAM114A1, PLOD3, MYOF, SSC5D, THSD4, FADS2, AHRR, NPR2, FZD7, EVA1B, DCBLD1, PTMS, ABCF2, DLG5, COL16A1, SEPTIN11, ARHGDIA, ZC3H7B, POPDC1, SLC38A7,
TMEM132A, SEC61A1, SH2D5, PALLD, MAP1A, FJX1, PCOLCE, CTIF, FSCN1, NAV1, KDELR3, CACNA2D1, HS6ST1, TOR4A, GBF1, ZDHHC8, LRRC15, SPON2, ACTR1A, TSPAN4, KDELR1, PFKP, HOXB3, PEA15, NUDT11,
TPM2, BAG2, HDLBP, ARSJ, RP11-404P21.8, SYNJ2, SACS, AP1S1, SMARCA1, TIMP2, FAM171A2, BACE1, HOXB8, COL4A1, TUBB3, TUB, SH3BP5L, SPEG, ADAMTS5, TAGLN, ANTXR1, NT5DC2, LTBR, FBXO17, FDXR,
DCLK2, GPR161, PIGCP1, UCHL1, RECK, GPR37, CLPTM1, SCN5A, SGIP1, PIK3R2, SOX12, RAB5C, CENPB, P3H1, SLC16A2, IGFBP5, CSPG4, BICC1, EIF2AK4, AKT1S1, SHISA4, TSHZ3, MTCL2, CTD-2319I12.3, LYPD1

Transcription factor: GLI2 (GLI family zinc finger 2)
